Gene set: POM121
Species: Homo sapiens
Database: Enrichr library BioPlex 2017
Set type: proteins that physically interact with the named protein or belong to its complex
Resource: http://bioplex.hms.harvard.edu/

Genes (17):
BSCL2 CDH5 CHRNA9 CTDSP2 G3BP2 HLA-DPA1 IL20RB JPH4 KLRG2 LTBR PCDHB16 PRMT2 SLC39A12 SPINT2 TEX28 UNC5CL ZNRF4
